ZBTB38 (zinc finger and BTB domain containing 38)
Homo sapiens, ChEA3 tissue library, circulatory

Content: genes co-expressed with the factor in samples of this tissue

Co-expressed genes (300):
BLTP3B, RASSF8, UGGT2, IBTK, RPGRIP1L, FER, SECISBP2L, GFPT1, ZNF841, AP4E1, BTAF1, SETD7, STAM2, SMAD5, CEP120, ACSL4, MAP4K3, UBE3A, CLOCK, CFAP97, ZNF25, MIA3, LTN1, ALMS1, RGPD8,
SUCO, NIN, APLF, ZBTB41, ZFP28, PPP1R12A, MLH3, EVI5, FRS2, ATP13A3, RASA2, CHD9, UBR2, ITGAV, LNPK, TRAPPC11, UEVLD, SLC25A46, SLC30A9, ERCC6L2, TBC1D23, SYNE1, RELCH, DNAJC10, MAP9,
NR3C1, OSBPL8, TRAK2, SPAG9, FKTN, STXBP5, DMXL1, UBR1, MYO9A, TUT7, ZNF528, MAP2K4, CLDN12, TRIM23, MAML2, RPS6KC1, DIS3, CDK14, TMEM167A, BLTP1, GPR135, USP45, ABCD3, CFAP44, CPLANE1,
KIF27, RUFY3, SLC4A7, METTL15, RAB11FIP2, MICU3, ATG2B, ZNF12, EFR3A, CHM, NPHP3, BEND6, MFN1, NBEAL1, ZNF470, CDK6, WDR89, HYCC1, DST, LPGAT1, EDRF1, OXR1, ZNF148, OPA1, IFT80,
SCFD1, PJA2, ARHGAP21, VPS13A, MAGI3, MED13, ZNF605, TAOK1, ZHX1, USP9X, KDM4C, ZNF594, TRIQK, POLK, XIAP, PPIP5K2, NCKAP1, SOCS6, ANKRD13C, NEK1, PYGO1, NRIP1, AMMECR1, ZNF252P, SMC5,
VWA8, ZMYM6, KATNAL1, PSD3, YAP1, FNDC3B, TRPM7, ZSCAN29, KIDINS220, PTPN11, SLC2A13, AKAP11, TRPC1, BMPR1A, PPP2R3A, PRKAA1, C10orf53, GK5, DICER1, CEP70, APPL1, PANX1, LMAN1, ERBIN, RAD50,
ABCA1, MYH8, PALS1, SETX, MAP3K7, MTRNR2L12, TNKS, TASOR2, MAN1A2, SERINC1, RAB3GAP2, UGP2, MSANTD4, ZNF160, SPG11, HCFC2, EDEM3, DYNC2H1, DTWD1, DPY19L3, MINDY2, PIBF1, VTI1A, DCUN1D4, RAB23,
PPP4R2, RIF1, NCOA3, VPS37A, SCRN3, KCNQ3, PIK3C3, ANKRD26, FBXL4, NEK7, GIGYF2, LONRF1, WDR5B, SNAPC3, USO1, PCNX4, ZNF441, ZDBF2, CLIP4, SNX30, ZRANB1, ZSCAN23, APC, SH3YL1, PRKG1,
ADAMTS6, RASAL2, ARHGAP5, DDR2, AC026348.1, APPL2, CCDC91, PWWP2A, FBXL3, DOP1A, GOLGB1, MON2, DNAJC24, AC090094.1, ELMOD2, ZNF558, LCA5, ANKIB1, IFT38, CEP350, UBR5, USP47, TSC1, MTMR9, LRRC58,
ARHGAP42, SPRED1, PTAR1, CNTLN, BMI1, GOLIM4, PDE8A, GOPC, HECTD1, PEX1, PHLDB2, CCDC14, MDFIC, RBM27, ARHGAP12, ZNF638, CHIC1, ADAM9, PARG, NUFIP2, ZNF354C, VPS54, TVP23B, PHF3, DARS1,
CCNT1, BBX, GJA1P1, TBL1XR1, IGIP, FSD1L, CLIC4, PEAK1, NEK4, AHCTF1, MIB1, CNST, ADD3, RGPD6, ZBTB11, ACBD3, NCOA2, STAG1, PDGFRA, TMED5, USP34, PHLPP2, DCAF6, MIA2, GTPBP10,
VPS13D, ATR, UFL1, PPM1A, EEA1, SLAIN2, RNF170, RGS17, PURA, PDZD9, ENAH, ASAH2B, USP53, SOCS5, ZZZ3, TMED7, CPED1, BMS1P4, MIGA1, CREB1, HEMK2, STEAP2, WDR7, SEL1L, TULP4
